Organism: Homo sapiens
Source: miEAA, NPInter mature

microRNAs (1):
hsa-miR-125b-5p

microRNA set: ZFYVE1
